Organism: Homo sapiens
Source: Enrichr library Rummagene signatures
Set type: gene sets mined from supplementary tables of open-access papers
Resource: https://rummagene.com/

Labelled up (20):
- AP5M1 (adaptor related protein complex 5 subunit mu 1)
- ATP23 (ATP23 metallopeptidase and ATP synthase assembly factor homolog)
- C1QTNF12 (C1q and TNF related 12)
- DNALI1 (dynein axonemal light intermediate chain 1)
- GBA1 (glucosylceramidase beta 1)
- GRB7 (growth factor receptor bound protein 7)
- H1-1 (H1.1 linker histone, cluster member)
- HPCAL4 (hippocalcin like 4)
- MRPL52 (mitochondrial ribosomal protein L52)
- MRPS7 (mitochondrial ribosomal protein S7)
- NCAPD2 (non-SMC condensin I complex subunit D2)
- PWWP3B (PWWP domain containing 3B)
- REP15 (RAB15 effector protein)
- SDCCAG8 (SHH signaling and ciliogenesis regulator SDCCAG8)
- SERPINF2 (serpin family F member 2)
- SRSF5 (serine and arginine rich splicing factor 5)
- THOC6 (THO complex subunit 6)
- TIMM10B (translocase of inner mitochondrial membrane 10B)
- TMEM126B (transmembrane protein 126B)
- USP5 (ubiquitin specific peptidase 5)

Gene set: PMC8630779-NIHMS1757901-supplement-6.xlsx-CCLE LINE 20Kb SV-expr UP-Gene Id
Study: PMC8630779
